Disease: Revesz syndrome
Species: Mus musculus
Database: Alliance of Genome Resources disease annotations
Description: A dyskeratosis congenita that has material basis in a mutation of the TINF2 gene on chromosome 14q12.
Identifier: DOID:0070026
Synonyms: DKCA5; dyskeratosis congenita, autosomal dominant 5; exudative retinopathy with bone marrow failure; Revesz Debuse syndrome
Parent terms: is a syndrome; is a Autosomal Dominant Dyskeratosis Congenita; is a Metabolic Bone Diseases
Evidence codes: IEA electronic annotation

Associated genes (1):
- Tinf2 (Terf1 (TRF1)-interacting nuclear factor 2): implicated via orthology, IEA based on TINF2 (Hsa)
